FOXD1 (forkhead box D1)
Homo sapiens, ChEA3 tissue library, upper GI

Content: genes co-expressed with the factor in samples of this tissue

Co-expressed genes (300):
RASA4DP RP11-381O7.3 MFAP3L CDK3 TBX5 RP11-123K3.4 RP11-458D21.5 RP11-611O2.3 PTPN22 ZNF512 AC092651.1 C4B_2 UGT2B4 OGFRL1 PGR RP11-330M2.4 RPS9P1 KIAA0040 ZFAT C3orf80 CAPN3 NBEAP3 ULK4P2 IRAK3 RP11-848G14.2
CCM2L GS1-259H13.13 SCAMP1 ATG101 SPDYE6 ALDH3B1 ANKRD62P1 LY75-CD302 HMCN2 HNRNPKP2 HAPSTR1 CTD-2015B23.2 NPIPB8 MYADM MLIP RP11-26H16.4 PGGT1BP1 ANKRD26P4 RP4-781L3.1 RPL29P23 NLRP6 AC007325.3 AC023491.1 CPNE9 DUXAP8
PROS2P NBPF7P PFN1P10 RP11-132M7.2 RP11-231I13.2 AC114737.3 RNF2P1 RBMY2CP RBMY2DP PPP1R2 AL450992.6 FAM91A3P RP11-73B2.6 TUBA3E TGM7 SAA2-SAA4 IFITM4P PPP1R2P1 OR8T1P CTD-2285G11.1 RP11-690I21.3 RP11-23J9.6 GPR79P CYP4A26P C5orf67
ACOT6 RP11-96A1.4 SPTLC1P1 AC093724.2 TTN SIGLEC22P AC007272.3 AC010642.2 RP11-69H7.2 WHR1B RP11-1036E20.7 RP11-403I13.9 RP11-392E22.5 RP11-58C22.1 TRBV27 AC003958.1 KRT41P NLRP3P1 RP11-274B21.13 RP11-84A14.6 RP11-369J21.13 PDZK1P1 SAA4 HHATL NBPF5P
RP11-262H14.11 RP11-645C24.4 RP11-15B24.3 GRIFIN TSSK2 RPL23AP1 NUP210P3 RP11-141C7.5 TUBA3D AP005242.1 AC027682.1 AC131097.4 CLDN34 XXBAC-BPG32J3.20 TRGV2 AQP2 TSSK1B AC010547.9 MT1DP DPPA2P4 DDIT4L RBMY2BP SHE RP11-1221G12.2 RP3-511B24.5
PDXDC1 OR5BK1P RP11-885B4.2 OR1H1P ANTXRL RP11-440I14.4 RP11-346M5.1 CTD-2547E10.6 UBE2L4 AC096579.13 SYNM RP11-193F5.4 RP11-55J15.2 PGBD4P3 XXBAC-BPG181B23.6 RP11-403P17.5 PARP4P3 SPATA20P1 PRAC2 CH17-478G19.2 KRTAP5-2 OR6E1P ANKRD20A17P BMPR1AP1 OOSP1
RP11-702H23.2 TMSB4XP6 PCBP2P1 BMS1P3 DEFB109B IGKJ2 OR52V1P ANTXRLP1 AC018804.6 REG3G RP11-192N10.2 AC007389.1 BMS1P7 SELENON FRG2KP TRGV1 OR7E28P RP11-303G3.6 MED28P7 LDC1P AC144568.4 CTD-2575K13.6 RP11-157L3.6 RP11-50E11.2 IGKJ1
GKN3P TPBGL AF001550.9 IFNWP19 OR5BT1P IGHE AC055876.1 SNX18P26 AGAP13P RP11-402G3.5 LY6L IMPA1P1 LMOD1 NIPA2P1 CATSPERZ RP11-402G3.3 CTC-312O10.2 IGHGP RP11-404P21.9 RP11-723O4.3 HPD RP11-495P10.10 FAM25BP AP002884.2 OR6F1
MRPS6P2 RP11-119F19.4 CYP4F25P BP-2171C21.2 RP11-12A20.11 RP11-265D19.6 MYBPC1 RP11-100G15.12 HERC2P10 MAGEB17 RP11-113K21.3 UBE2Q2P11 KCNK4 RP11-65N13.6 SPDYE18 GCSHP3 RP11-236F9.2 SFTA3 CDRT15 HCG22 HNRNPA1P7 AC004381.8 PRSS51 RP13-228J13.10 CTD-2313N18.7
RP13-210D15.9 PARP1P2 KRT18P60 NDUFV2P1 FAM90A12 IGKJ4 ADAM21 MT1CP SIGLEC6 UMOD RP11-343C2.9 CACNA1S RP1-172N19.1 AC073464.7 CPO UBE2L2 RP11-506K19.1 CYP2G1P TRGV5 RP11-403I13.4 IGKV1D-33 CEACAM20 RP5-1173I20.1 BMS1P21 ST3GAL1P1
RBMY2AP KRT37 RNF126P1 DRC11L RNY4P13 NUS1P2 KRT8P46 RP11-322E11.6 TRIM17 RP3-465N24.5 TP53TG3D KRT18P7 EIF4BP2 HMGN2P27 MYOT FAM187B2P KRT8P47 AKR1C8 VWFP1 FAM91A1 ANKRD18CP PKD1L3 UOX PPP1R2P2 CSPG4P13
CDRT15P1 TRGV3 RP11-119D9.4 RAB40AL AC012501.3 RP13-210D15.4 TMSB4Y AC068831.11 SLC25A24P1 TRGV4 IGKJ3 CALML3 SLC6A21P RP11-119J18.1 RP11-551L14.8 PCED1B RP11-23J9.7 ZNF705EP OR5BA1P RP11-613H2.1 HSFY2 GAPDHS C3orf85 RP5-1065J22.4 LILRA3
